# TG(16:0/16:0/20:3n6)

Organism: Homo sapiens
Source: Harmonizome dataset HMDB Metabolites of Enzymes
Set type: metabolite
Association: protein-metabolite associations by manual literature curation
Measurement: association by literature curation

Genes (34):
- APOA1 (apolipoprotein A1)
- APOA4 (apolipoprotein A4)
- APOA5 (apolipoprotein A5)
- APOB (apolipoprotein B)
- APOC3 (apolipoprotein C3)
- APOE (apolipoprotein E)
- CD36 (CD36 molecule (CD36 blood group))
- CEL (carboxyl ester lipase)
- CES1 (carboxylesterase 1)
- CETP (cholesteryl ester transfer protein)
- CPT1A (carnitine palmitoyltransferase 1A)
- CPT1B (carnitine palmitoyltransferase 1B)
- CPT2 (carnitine palmitoyltransferase 2)
- DGAT1 (diacylglycerol O-acyltransferase 1)
- DGAT2 (diacylglycerol O-acyltransferase 2)
- LIPA (lipase A, lysosomal acid type)
- LIPC (lipase C, hepatic type)
- LIPE (lipase E, hormone sensitive type)
- LIPF (lipase F, gastric type)
- LIPG (lipase G, endothelial type)
- LPL (lipoprotein lipase)
- MGLL (monoglyceride lipase)
- MOGAT1 (monoacylglycerol O-acyltransferase 1)
- MOGAT2 (monoacylglycerol O-acyltransferase 2)
- MOGAT3 (monoacylglycerol O-acyltransferase 3)
- MTTP (microsomal triglyceride transfer protein)
- P4HB (prolyl 4-hydroxylase subunit beta)
- PLB1 (phospholipase B1)
- PNLIP (pancreatic lipase)
- PNLIPRP1 (pancreatic lipase related protein 1)
- PNLIPRP2 (pancreatic lipase related protein 2 (gene/pseudogene))
- PNPLA3 (patatin like domain 3, 1-acylglycerol-3-phosphate O-acyltransferase)
- PNPLA4 (patatin like domain 4, phospholipase and triacylglycerol lipase)
- SLC27A1 (solute carrier family 27 member 1)

Link: http://www.hmdb.ca/metabolites/HMDB43901
